GO term: Swi5-Swi2 complex
Species: Schizosaccharomyces pombe
Database: Gene Ontology annotations
Description: A protein complex involved that contains proteins known in Schizosaccharomyces as Swi5 monomers and Swi2, and is involved in mating type switching.
Identifier: GO:0034974
Parent terms: is a nuclear protein-containing complex; part of nuclear chromosome; part of chromatin
Aspect: cellular component
Evidence codes: IPI physical interaction

Genes annotated directly (2):
- swi2 (DNA recombination mediator Swi2): part of, IPI PMID:14663140; IPI with swi5 PMID:14663140
- swi5 (protein Swi5): part of, IPI PMID:14663140; IPI with swi2 PMID:14663140
